Organism: Homo sapiens
Source: Enrichr library Rummagene signatures
Set type: gene sets mined from supplementary tables of open-access papers
Resource: https://rummagene.com/

Labelled up (294):
ABCA1 ABHD5 ACER3 ACVR2B ADGRA3 ADGRG3 AFF1 AFF2 AK8 ALDH5A1 AMOT AMOTL1 ANGPT1 ANKRD28 ANO6 ANXA3 ARHGAP23 ARHGAP24 ARHGAP32 ARID2 ARL11 ARRDC4 ATAD5 ATP2A1 ATP8B4
ATRNL1 B4GALT6 BAHCC1 BANK1 BCL11A BEND5 BEND6 BLK BLM BLNK BLOC1S6 BMP2K BST1 BTBD3 BTK CALML4 CAPG CCDC14 CCDC57 CCR9 CD180 CD1D CD22 CD34 CD38
CD79A CDK18 CEP70 CHSY1 CIB2 CLEC11A CNIH2 COL5A1 CPNE2 CPXM1 CREB3L4 CSF1R CSF2RA CSF2RB CSF3R CST3 CSTA CTSG CYBB DAB2 DACH1 DAPK1 DMBT1 DMC1 DMD
DMXL2 DNAJB4 DOCK1 DOCK7 DOK3 DUSP6 E2F7 EBF1 EEIG2 EEPD1 EMILIN2 ENAH EPCAM ERG ETV5 EVPL F13A1 FAM221A FAM91A1 FAR2 FARP1 FCGR2A FCRLA FECH FER
FGF11 FGFR1 FHL2 FLT1 FLT3 FN1 FNBP1L FSD1L FSTL1 GAB1 GAB2 GAB4 GAPT GAS7 GATA2 GATM GCNT1 GGH GLB1L GPR137C GRAMD1C GRK3 GSR HBEGF HCK
HIP1 HYI ICA1L IFITM10 IGF2BP3 IL13RA1 IL17RE INA IRS1 ITGA2 KCNRG KIT KYNU LAIR1 LAIR2 LAMC1 LGALSL LHFPL2 LILRA1 LILRA2 LILRA3 LILRA4 LILRA6 LILRB1 LILRB2
LILRB5 LIPC LMO2 LPCAT2 LRRC25 LRRK1 LTBP1 LYL1 LZTFL1 MAP7D3 MCTP1 MED12L MEF2C MELTF METTL22 MGST1 MGST2 MLLT11 MOB3B MPEG1 MPO MS4A3 MS4A4A MS4A4E MSR1
MTCL2 MTMR2 MYO15B MYO1B MYOF NFE2 NFIX NLRP3 NME4 NUCB2 OCRL OLFML2B OR2W3 ORAI2 P2RY1 PAPSS2 PCDHB10 PCDHB13 PCDHB15 PCDHB8 PCDHB9 PDE1B PDE9A PELI2 PIDD1
PIK3R6 PIP5K1B PLCG2 PLEKHO1 PLSCR1 PLTP PM20D2 PROM1 PRRG4 PRUNE2 PTBP2 PTGS1 PYGL RAB15 RAB31 RAPGEF5 RBFOX2 RGS18 RIN2 RNASE2 RNASE3 RNF150 RNFT2 RUSC2 SEC31B
SERPINF1 SHANK1 SIGLEC10 SIGLEC11 SIGLEC16 SLC11A1 SLC15A2 SLC27A2 SLC35F6 SLC35G2 SLC6A20 SLCO4A1 SMIM3 SMPDL3A SNX10 SOCS4 SORT1 SPAG9 SPATA7 SPI1 SPNS3 SPRY2 SRCAP ST3GAL6 STAG3
STAU2 SULT1A1 SULT1A2 SULT1A3 SULT1A4 SYK TAF4B TBC1D19 TBC1D8 TBC1D9 TBXAS1 TCF7L2 TFEC TIMELESS TM7SF3 TMEM44 TNS3 TOPBP1 TREML2 TRIM24 TRIM41 TRPM2 TTC28 TXLNB UBE2E2
UBE2I USP30 USP54 VANGL1 VAT1 VCAN WDFY3 WDFY4 XXYLT1 YPEL4 ZDHHC15 ZDHHC23 ZDHHC4 ZFHX3 ZNF280D ZNF618 ZP1 ZRANB1 ZSWIM4

Gene list: PMC7680901-Table 6.Xlsx-Both Up GSE117165-SETBP1
Study: PMC7680901, GSE117165
